# Tibialis muscle weakness

Organism: Homo sapiens
Source: Human Phenotype Ontology gene annotations

Muscle weakness affecting the tibialis anterior muscle.

Genes with this phenotype in their diseases (10):
- RILPL1 (Rab interacting lysosomal protein like 1): Oculopharyngodistal myopathy (ORPHA:98897, occasional)
- GIPC1 (GIPC PDZ domain containing family member 1): Oculopharyngodistal myopathy (ORPHA:98897, occasional)
- NUTM2B-AS1 (NUTM2B antisense RNA 1): Oculopharyngodistal myopathy (ORPHA:98897, occasional)
- ABCD3 (ATP binding cassette subfamily D member 3): Oculopharyngodistal myopathy (ORPHA:98897, occasional)
- NOTCH2NLC (notch 2 N-terminal like C): Oculopharyngodistal myopathy (ORPHA:98897, occasional)
- LRP12 (LDL receptor related protein 12): Oculopharyngodistal myopathy (ORPHA:98897, occasional)
- TTN (titin): tibial muscular dystrophy (OMIM:600334, 71/71); Hereditary myopathy with early respiratory failure (ORPHA:178464, occasional)
- MTRFR (mitochondrial translation release factor in rescue): Autosomal recessive spastic paraplegia type 55 (ORPHA:320375, frequent)
- DYSF (dysferlin): Miyoshi myopathy (ORPHA:45448, frequent); Distal myopathy with anterior tibial onset (ORPHA:178400, frequent)
- GNE (glucosamine (UDP-N-acetyl)-2-epimerase/N-acetylmannosamine kinase): GNE myopathy (ORPHA:602, very frequent)

Identifier: HP:0008963
Parent terms: is a Distal lower limb muscle weakness
